Organism: Homo sapiens
Source: miEAA, NPInter mature

microRNAs (1):
- hsa-miR-504-5p

microRNA set: CENPBD1
